Disease: hypotonia, infantile, with psychomotor retardation and characteristic facies 1
Species: Homo sapiens
Database: GenCC gene-disease validity submissions
Identifier: MONDO:0024567

Genes (1):
- NALCN (sodium leak channel, non-selective): strong (autosomal recessive, Labcorp Genetics (formerly Invitae)) PMID:17448995 PMID:22508057; definitive (autosomal recessive, G2P) PMID:23749988 PMID:24075186; supportive (autosomal recessive, Orphanet) PMID:23749988 PMID:24075186
